Disease: Intrusive thoughts
Species: Homo sapiens
Database: DisGeNET, all sources
UMLS: C0558066
Class: Mental or Behavioral Dysfunction

Score below 0.1, mostly text-mined (6):
APEX1 CSE1L CTNND1 BCAR1 CCDC88A TMX2-CTNND1
